Set: hsa-miR-3659
Species: Homo sapiens
Database: Enrichr library TargetScan microRNA 2017
Set type: predicted targets of a microRNA
Resource: http://www.targetscan.org/

Genes (1994):
PIGM, MACC1, PGR, AK2, MGAT4A, PNKD, STIM2, SIRPB1, MRPL30, LINC01600, ZNF626, MTNR1B, RAB2A, DCANP1, FMO2, ZSCAN30, TET3, CCDC74A, MIB1, SMAD9, ABTB2, MAPK9, HLCS, COL18A1, FAT4,
CLCN4, LUC7L, KLHDC8B, LPCAT1, DDHD1, SRSF12, LRRC32, LIPA, CTNNBIP1, CRTAP, CACYBP, BRD3, RNF185, MIS12, DCTN5, PCDHA1, KDM4A, KLF7, TAF5, CTTNBP2NL, HS6ST1, HR, KRTAP1-3, CHD1, STAT3,
RAP2C, OPA3, RNF168, HTR3A, LDLRAD2, FBXW8, PPM1H, CCDC122, TMEM229B, PCGF3, ARID5B, SELENOV, TMEM164, KCTD21, HLA-E, ARHGEF33, MEFV, COQ10B, RC3H1, XPO4, WAS, SLC23A1, CD3E, PEX10, HID1,
PCDHA6, WIPI2, CPM, KRT74, GPNMB, ST8SIA2, NAV1, MS4A14, PRMT2, SEPTIN3, INTS10, IQSEC1, TLN2, TFPT, PSTPIP2, PPP1R13B, ADCYAP1R1, RBMS3, GPR179, TMEM80, SLA, HDAC8, TRADD, SCN2B, PRH2,
SLC1A5, AMER1, SNAP29, FOXO1, ASB4, LYRM2, TMX3, SH3BP4, PLEKHG4B, GABRA5, SYNJ2BP, TCF20, AFG2A, RGR, IKBKB, FASLG, LINC02902, AMOTL1, ZMIZ1, MORC3, SLC26A7, PAX5, NFYB, HPS6, MPEG1,
SLITRK2, UBIAD1, IGF2BP2, PKHD1L1, SLC26A9, MEAK7, SCN2A, FAM199X, XK, OSBPL10, LMTK1, DPAGT1, PAK1, ZSWIM1, UBXN10, SMIM3, EPDR1, SPOCK3, RECK, CD72, KIAA0513, KCNJ4, CHD7, SLC9A6, ZDHHC21,
CX3CL1, P4HA1, NUCKS1, CCZ1, PAK6, ESRRB, JRK, ASB6, ZNF609, ELOVL6, PDE10A, ENAM, RALGAPA2, CD177, GPC6, OR13A1, VPS35, ATP10B, CNDP2, FAM89B, ATP2B2, TKFC, SHB, ING5, PGM2,
METTL15, RBM11, LPO, CXCL9, LONRF1, ARR3, C1orf56, SMURF1, KIF5B, S100A7A, NFIC, FAM180A, GPR83, CAPRIN1, CALML4, SCD, HUNK, RAB10, SLC22A23, ZER1, RAPGEF5, RCN1, PCDHA9, CDK3, SLC13A3,
ZCCHC2, ZFYVE16, TCF4, STRN, MAP3K14, SLC47A2, WDFY3, ARHGAP29, RBM3, PTPN1, FAM120AOS, CRHR2, PIGS, ICMT, DCDC2, ACOT13, AAK1, FKRP, NFASC, ASB1, ZNF135, JADE3, SBF2, FAXDC2, GABRA1,
KCNN4, SLC26A4, EEF2K, IDH1, TNFSF15, GUCY1A1, H1-7, SMARCC1, TRIM5, PROSER1, CBFA2T2, FOXK2, ABCD2, BBX, RNF32, PCDH19, SLC25A18, ATP9A, THUMPD1, RYR2, NKAIN1, ANKRD52, ZXDC, SKIC3, DSEL,
FMN1, RAG1, MORC1, KCNA7, ABCG4, IFT140, BAIAP2L1, HYCC2, PPM1A, GSTT2, RUNX2, PYCARD, ATPAF2, PCGF5, PAK4, CDKN2B, LINC00598, AFF2, JADE2, C19orf73, PCDH11Y, ACTR1A, TDG, MS4A7, BNC2,
IGSF11, CCDC25, SP6, SLC10A7, MMP25, GNG7, SLC1A4, UBE2QL1, MRTFB, GALNT7, SHANK3, IVNS1ABP, SLCO3A1, SLC26A1, IRF4, TXNIP, POF1B, CA5B, CTSC, MPRIP, GRAMD2A, NACC1, TMCC3, NTRK2, MAP9,
IL16, MED14, PRKCQ, ZNF407, FAM216B, SLMAP, RALGPS2, FKBP10, SYNCRIP, GCNT4, DHX40, HPGD, MARK2, OTUB2, MED21, SLC35B4, MIOS, RNF114, PCDHA3, SFT2D1, DCAF16, FOXL2NB, HDAC2, FOXJ3, PAK2,
VIM, USP10, KCNK10, PRR20A, MAPK4, GPBP1L1, ABI2, ITGB8, FCAMR, PTPRT, MEX3B, ZBTB40, UBE2W, CHM, APMAP, NWD1, RAVER2, ZNF652, CALU, TRAF6, NPEPPS, HOXC8, TSTD2, NHEJ1, SLC38A10,
NBEA, TRAF3IP2, SIGLECL1, TRIM66, ST18, CEP135, POMP, NCBP2, MID1, GLT1D1, GALNT3, KCTD10, RIMKLB, RAB9B, AMMECR1L, MYADML2, NYNRIN, MOG, FRMD1, ZNF778, RS1, WSCD1, CD24, TAT, KLHL28,
PRKCA, ECM2, ZNF558, PNO1, ERBB4, ZNF280B, TECPR2, SLC22A5, DAZL, F8, SHROOM3, ZC3H12B, NUDT21, ZNF793, JMY, VASH2, FBXL20, PTPRU, SLCO2B1, IKZF4, SLC46A2, FRMPD4, PRR20D, HIC2, SLC41A1,
ARHGAP10, GPC4, MLLT6, TCP11L1, SLC49A4, NEBL, PCLO, ERICH3, ZNF347, FOXN3, ARL8A, KCTD11, RPS6KL1, ABR, ARHGEF37, ELAVL1, EFR3B, DRC4, STX1B, SH3BP2, ALG10B, PPARA, KCNJ13, KCNMA1, KCNE1,
MUC21, UBN2, LETM1, TEKT4P2, SNAP25, DSG2, MMP26, IL6R, IGF2BP1, NEUROD2, VDAC1, TSC22D1, RUFY3, SIX4, EFEMP1, SLAMF1, FOXH1, KLLN, OPCML, SAMD5, NETO1, TCHP, BNIP3L, SETD7, LCLAT1,
RAB12, HIPK2, MLXIP, PARN, NIN, TRPS1, U2SURP, MRPS18C, HEPH, AHR, MEGF10, DEFB132, PPP1R3B, BSN, KATNAL1, MAP7D1, ILF3, USP31, NRP1, DGKG, IL33, TMEM63C, C1QTNF7, KCNT2, ZNF519,
NAA38, MACIR, IL33R, JPH3, SNAP91, GKN2, TTBK1, UBE2F, TBC1D30, ALCAM, MMP16, KLF1, HS6ST3, EIF4E1B, ZNF518A, NXPH3, PSMB7, ZNF395, NLGN4Y, FYRD1, DENND5A, USP37, CCDC70, SARM1, SMAD4,
SMCO4, IQCJ, AGPS, PNLDC1, PACS2, CDNF, SP3, UGT8, SCN3B, USP53, FKBP9, CLNK, SRSF10, ZKSCAN8, RELL1, ZNF592, CYP20A1, ROR1, CBLN2, PLGLB1, COL1A2, EDA, RHOV, APOOL, CASTOR1,
CHRDL1, CBFB, PCMT1, HECTD4, GALNT8, ARHGEF7, FGF5, CDHR3, ZNF250, NATD1, ZHX3, AGFG1, SLC24A2, KCNIP1, MED26, GJC1, ADGRG5, ADAMTS8, ANGPTL2, DEF8, BICRAL, CDK19, TCEAL6, ZMYND15, POLR1D,
SOD2, UBA52, CBX5, C11orf96, ZNF22-AS1, PIN1, SMARCC2, ACE2, TMEM220, ATRN, PDE1A, KNDC1, MTMR9, PLEKHB1, WLS, LRRC58, PLEKHG5, UCP3, RAB22A, PLEK, UMPS, PTHLH, PPM1E, PTPRD, NANOS1,
ST13, FCSK, CSMD2, CAPSL, APOBEC3D, NT5M, NSD1, ZNF689, DNAJC5, SERPINA5, FBLN1, BTG2, PRKCE, EPB41L2, TRIB1, DESI1, KRAS, MET, SLC4A1, TLR6, ST8SIA4, IGLON5, PADI4, THAP6, POLR2M,
CDC14A, VCL, TMEM184A, DRC8, PAQR4, CANX, FRMD8, MCU, PJA2, SNX27, PRKDC, ZNHIT6, KANK2, GPD1L, PGRMC1, PRKACB, GAB1, ERMAP, INTS7, PODXL, MBD1, SLC30A6, EXOC4, NHLRC1, TOM1L2,
BTBD1, ENTPD7, DOCK4, EBP, LURAP1L, HLTF, ARHGAP8, KCNG4, RTL5, ADCY2, VOPP1, MKLN1, SMO, VSNL1, PKM, CNR1, TTC3, ADAMTS2, WNK3, C1orf74, KLF8, ADCY3, PPP1R12B, TIMP2, ACP3,
MNT, TTC19, BAZ2A, OLIG3, LAIR1, PPP1R1C, NKD1, ZNF26, TRIM25, ARPP19, CHST3, THRB, TREM1, CYP2S1, MANEAL, SLC39A8, KLHL6, TGM2, NUDT12, MRPL17, SLC5A8, HEATR1, RFXAP, CCDC141, KLHL18,
LCOR, ADD1, LIME1, SLC40A1, DTWD2, SORCS1, FOXI2, ADAMTS4, AASS, ZHX1, MS4A2, ARL14EP, MMRN1, NRGN, GAPDH, ANKRD28, ADGRL1, FAM120C, CCBE1, FBXO32, GCFC2, CENPN, NPHS2, MAPK1, CACUL1,
ERC1, DGLUCY, GDA, SPIN3, UBE2D1, NUFIP2, PARP9, LRPPRC, CMTR1, WDR33, MALT1, MED6, RBM8A, DNAJB5, UNC79, NIP7, VIP, CACNA1B, FAM221B, ADAMTSL1, HPS4, FAHD1, PTPN14, SLCO1A2, ETS1,
ZNFX1, GAB3, LYRM7, F9, ITIH6, BTN3A2, REEP1, ZNF337, BDNF, CALN1, NT5DC1, EVI5L, UBL3, DLG2, MBOAT1, MUC20, PSAPL1, SYNPO2, MGRN1, HTRA1, PTPRF, EPB41L4A, GRIN2A, GRAMD2B, INTS6,
RAB11FIP1, ZNF33B, TRIM68, KCNE4, ATCAY, PCDHA11, OCA2, PIP4K2B, KLF9, RALBP1, CACNA2D2, ARPP21, CHST15, EYS, GNG2, PCDHAC2, LATS2, EDN1, RNF187, ENTPD1, CCR3, MSANTD4, CENPM, MFHAS1, SLC35E2A,
CC2D1A, LGSN, LY75-CD302, DNAJC30, GAPVD1, LRRC27, PIK3R3, RXFP3, DNAJB1, CAMKK1, NEDD9, NIT1, FLNB, LRCH1, WDR82, TNS1, GXYLT1, NUP43, SLCO5A1, C3orf70, STARD13, VCF2, NSL1, CYP19A1, KLHL25,
TMEM150C, SLC12A8, IRS2, JAM3, DIP2C, CTDSP2, GSG1L, CELF4, ECM1, MORF4L1, ZNF446, MOSPD2, SNAI3, TAFA3, PHLDA1, TP53INP2, TRAPPC8, SLC7A11, LINC01588, ANKIB1, ESPNL, PRDX3, LDLRAD4, GGNBP2, SLC25A13,
GPLD1, CCAR1, C6orf89, MKRN1, OLR1, SEPSECS, PCDH11X, SCNN1G, SPAST, RFC3, GNGT2, RFX4, EVI5, SP100, SANBR, ZNF275, CASTOR3P, INSL6, PIGL, RAB3B, NXT2, CCL2, DUSP2, OLA1, DEDD2,
OXA1L, RERG, CXCR6, CCDC186, ZKSCAN5, C20orf202, TSEN15, TIMM17B, ATP5MF-PTCD1, TSPAN15, GALC, USH1G, YLPM1, BACE1, FAM50B, VPS39, AFF3, TNFSF9, XPNPEP1, AP5Z1, DECR2, SLC12A2, CCK, TOP2A, SOX1,
ASF1A, RABL3, MYNN, PIK3IP1, PLCXD3, LYPLAL1, CRY2, MGAT3, PARM1, VMA21, DMAC2, STARD3NL, TMEM233, POLA1, ISL2, PCDH7, LUC7L3, DCAF11, IL10RA, P2RX3, LRRC28, UBA5, ZBTB7C, UBN1, MYORG,
ZNF589, CDK2, LYPD6, IST1, ARNT2, PTGER3, SECISBP2L, RXFP2, CIMAP3, KCTD7, OCLN, GRSF1, CIAPIN1, HPSE2, PRTFDC1, ARL2, PDIA6, IL5RA, ALS2, GET3, SEMA4A, SHE, TULP4, FAM110C, GLDN,
SACK1A, BRK1, WNT2B, CCDC33, IRAG1, KYAT3, PPM1B, ARFGAP3, STX11, DDAH1, ZNF668, TMEM35A, PCDHA10, FAM124A, KIF1B, PCDHA4, AMOTL2, FOXP1, PRDM2, YIPF6, PDGFA, ABLIM1, DNER, LINC02909, SCN3A,
PRKRA, TASOR2, GRHL2, MAML3, CARD10, CCNG2, CD84, NLGN4X, STK16, GNA12, BRWD3, AGO2, APPBP2, METTL13, RIMKLA, SYNJ2BP-COX16, STXBP5L, NOTCH3, MMS22L, DIRAS2, UBQLNL, CARD11, NPR1, SOX2, CHRNB2,
AP3M1, SLC25A43, SPSB4, EPHA3, DIRAS1, TMEM87B, SLC66A2, DDTL, ABHD4, MEF2A, ARFGEF1, CAPN6, USP9X, MYBPC1, EVC2, NPY2R, ANKMY2, GPR17, FBXL18, MAFK, VPS26C, LGI3, SPHKAP, FGF11, SLC14A1,
ZNF74, IL15, RBMX, TANK, SLAIN2, VAMP4, CIITA, KMO, WASF1, LSMEM2, CREB1, SLC5A1, ZNF343, SNX3, RABGEF1, UBA3, GABRB2, PRSS12, A4GNT, UBE2H, PTGIS, PRKRIP1, NAXD, KCTD20, HSF2,
HHLA1, MEI1, CYB5D1, COG3, EZH1, NEGR1, SHISAL1, PRDM9, SCAI, MMGT1, SF3A3, LRIT1, ZNF445, OPRK1, ZNF518B, BTBD9, FAXC, TYW1B, SRPRB, ZNF512B, ZNF704, TRAPPC10, RFLNB, RNF34, KRT6B,
SPART, PPP1R15B, TOLLIP, TPGS2, ZNF792, SP4, SEZ6L, ANKRD13C, OLFML2A, PLGLB2, INPP5B, ADGRF3, EEF2KMT, FIGNL2, ADAMTS15, CXADR, SVOP, MBNL3, ANKRD10, SCNN1A, LILRB3, BRD1, ZNF557, CYB561D1, EIF4EBP2,
DOK6, GYS1, KREMEN1, ESRP2, CCZ1B, GJA3, GLI3, RRP15, YKT6, DIPK2A, KCNRG, KRTAP5-4, TENT5C, SLC16A9, SLC9A8, FAM13A, TBKBP1, FMNL3, LMO4, IL32, SPATS2, C18orf63, ESRP1, NCOA4, GK5,
KCNN3, THSD4, CEP19, MYO9A, TXNDC5, IGSF5, UPK2, LIN28A, AGPAT3, RAP2B, NECTIN4, VAV3, LIF, SCN8A, PLA2G2D, ACACA, AMOT, LRRC8E, NEK7, S100A12, PTPN22, ETV1, KBTBD3, MTURN, BCL11B,
FARP1, NRN1, OSBPL1A, SLC22A4, RNF125, SNRPE, SLC37A1, TRIM47, ALDH3A2, CCDC97, ADAMTS14, CCPG1, GALNT12, SLC6A20, TP53I11, GIGYF2, NADK, ARID3B, IFI44L, GAS7, CNOT6L, SLC6A4, ZFX, PALM2AKAP2, HADH,
CLDN10, PTPRZ1, PLEKHM2, SPIN1, SEMA5B, STAU2, VWA5B2, OIT3, CARINH, ARRB1, PRPF40A, RNASE13, IL2RB, GRK3, GNAO1, PRSS8, AMIGO2, IYD, ZDHHC3, ITGA6, RPS6KC1, INS-IGF2, NDE1, CRYBA2, VN1R1,
ZZZ3, ATP8B4, ERLIN2, KCNJ10, PRR20B, EDNRB, ANO7, PDCD2, TTC33, MAP3K2, ZNF70, SLC6A12, BRD4, MYO5A, AXL, PRKCI, HEXIM2, ZNF490, CELF2, COX16, TLCD3A, LILRB2, MRPL20, STRN4, BLOC1S6,
UBE2K, TBC1D5, KSR2, ACSS1, INPP5D, CREB3L3, RARB, MID2, SOAT1, DPP4, LOX, BLTP3A, HYAL1, MISP, SHISA9, TMPPE, PMPCB, RHOBTB2, CEP126, CTIF, NCOA1, MMP3, LRRC10B, POP1, MEF2D,
SGCD, PARP8, EBF4, TNFAIP1, MOB1B, AHCTF1, NOD1, TMEM81, PNPLA1, IFT70B, GNB3, LRBA, POU2F1, ARK2C, GNG4, ADSS2, GPR65, NDST1, SLFN5, USP38, IAPP, SLC19A1, MYCL, KCNJ12, TMEM33,
EHHADH, ISX, CRELD1, ZNF578, UBL4A, ONECUT2, CALM3, GUCD1, GRIA3, ZNF621, SLC7A2, CUX1, LMO7, PGPEP1L, WBP2, SLC9A9, FNDC3A, ESYT2, TNFSF14, ENO4, CREBZF, LRRFIP1, IRAK1BP1, KRT77, ZNF765,
FIGN, GABRP, SYPL2, SH2B3, LINC03042, CCNG1, FOXN2, KLF6, SC5D, DCLK1, LDHD, SHCBP1, ESCO2, MDM4, SMAD5, FNIP2, ANKS1A, INA, CNOT6, KCND1, ECE1, GSTT2B, ROCK2, RAD18, ZNF500,
CTPS1, AP1G1, PIEZO2, TRIM36, RND3, LARP6, TSHZ3, SACK1C, PMM2, OSBPL2, URI1, SNX20, RALGPS1, NICN1, ZBED10P, AGPAT5, ST8SIA1, HAUS3, ZFP14, SLC5A6, PDZD2, NYAP2, LBH, KLK3, GALNT10,
ZNF454, ATP6V0D2, MAN2B2, CD99L2, RPL32, ZMYND8, TAC4, TUBA8, SRP68, TMEM130, FOXP3, VAX1, MYH9, C10orf105, USP27X, AQP2, PCDHA5, MTR, DRAXIN, NF2, GATA6, FGFRL1, NUDT17, IRF5, SLITRK1,
CLDN6, DCK, LINGO2, HDAC9, NCKIPSD, SPATS2L, METTL6, ZNF670, CARD8, CD59, DAB2IP, IPMK, UQCC3, RAB27A, MLLT3, ADIPOR2, TSHR, TTN, GPR26, EFNB2, PTPRB, PMEPA1, NCAM1, GDAP2, ALDH1L2,
HNF1A, OSTM1, PLAG1, SEL1L, CHMP4C, RIMBP2, RBMXL1, NFKBIZ, ADO, SLC45A3, WDR26, DISC1, CHST11, MARVELD1, PCDHAC1, BMPR2, TLK1, LTBP2, RNF38, BRPF1, MYBBP1A, CREBBP, HAP1, RASGEF1B, UBTD2,
DIP2A, ALK, ROS1, IRF2, VGLL3, IL17A, SORCS3, LONP2, P2RY8, TMEM184B, FGF12, F2R, DCC, PRDM1, WDR31, AIMP1, CLMN, RBCK1, PALS1, RIMS1, CCDC39, LRTM2, ZCCHC14, CCDC88C, CYBC1,
KCNAB1, ZNF641, STUM, XPO7, STK17B, GATAD2A, SLC5A7, AQP4, LRP8, RBL1, CDKN1A, CACNG2, PNMA8A, NSUN5, PELI3, TMTC1, SHISA2, CYBRD1, ARHGEF11, GNAT1, CCNJ, LGI2, PPP2R5C, SAMD9, CCDC191,
TMEM106A, RBM20, TACR1, METRNL, IREB2, DCAF4, PTPN18, ANKRD12, ICAM1, BMP2K, CALCOCO1, ZNF681, PRRC2B, HLA-DOA, PRTG, PIANP, PRP4K, KATNBL1, PLA2R1, CACNB4, PACC1, SAMD9L, RGS16, MIMS1, RHOU,
USP46, MYLK, TRIM10, IGFBP5, PCDHA2, TOR1A, C17orf78, HLF, TMPRSS11BNL, WASF3, VMA22, CABLES1, PRR5-ARHGAP8, SNAPC3, RAB39B, PFKFB4, AK5, COG5, PPFIBP1, RAB11FIP4, SCARA5, RAB5B, SNN, MEP1A, CASP10,
GCOM1, DEUP1, AGO1, CBX3, COG6, INKA2, KIF3C, PBX1, PTCHD1, CEP43, TENM4, INPP4A, MSH3, COL4A4, TMEM185B, SPATA2L, PPP1R9A, HIBADH, TANC2, GABBR1, SMURF2, AKAP5, ASAH1, KITLG, F13A1,
DCLK2, RBM15B, RALGAPA1, MOGS, ADAMTS10, BTBD7, GCNT1, PRDM8, SNX1, CCDC74B, GALNT6, APEX1, SSH3, SYT2, CCDC50, MIP, SH3GLB2, NCDN, FGD6, GOSR1, BBS12, PHF20L1, ZNF555, GPR180, RASSF9,
ZNF784, MAP3K12, RPRD1A, PPP3R2, DTD1, C9orf152, ETNK2, NPC1L1, CTDSP1, ARHGEF35, DHX8, TBX22, AP1AR, CEP68, FAM114A2, STEAP3, LAMC2, TIRAP, ST6GALNAC1, RABL6, ATP13A3, BIN2, ADAM15, GLIPR1, FLG2,
ORC2, SEC61A1, IGFL1, TIAM1, POLH, FNTA, AHCYL2, SUCLA2, CLCN5, MR1, REXO1, CYBB, L2HGDH, PHKA2, PEX19, SELENOI, MAPK6, ZBTB21, CDKL2, TMED5, BCL11A, DPYSL3, KLHL5, LDAH, HIGD1A,
SCARA3, STXBP5, GFPT1, PAFAH1B2, SDK2, ASXL1, DIAPH2, C1QTNF3, ANKS6, USP48, SLC35F4, OOSP2, PBLD, PRADC1, LRRC55, CLN8, KCTD16, KAT2B, SPOCK2, CRMP1, UHMK1, SRSF7, EFCAB5, KIAA1549, ANKRD40,
NID1, MRRF, HCFC2, OSMR, KDM1B, BACH1, PPP1R14C, NIPAL3, DAGLA, BCL2L13, NEXMIF, ATP6V1C1, MIPEP, REXO1L1P, GPR107, TEAD1, KALRN, VTA1, NXPH1, CCR7, RASSF8, CCNYL1, TYW1, PDCD7, POU4F2,
IDH3A, OPHN1, MAP7D3, LHFPL2, ASTN1, DUSP4, DCAF10, CLCA4, MAVS, CEP41, FAM219A, ZBTB46, DNAAF10, CD302, USP44, CACNB1, COL15A1, KIF2A, SIKE1, ADAT2, ARSB, MAST3, LRP11, MEF2C, PIK3R6,
TMEM106B, PLCB4, TPD52L2, QKI, SHISA7, ECT2L, TCL1B, DNAJA1, SUB1, GAS2, PAGR1, PGM2L1, ZNF598, SHOX2, C1orf21, AFDN, RBBP4, C2CD4C, BMS1, COLEC12, COL4A6, PDK4, ARF1, STPG4, CCN4,
SOX6, GOSR2, DICER1, PCARE, OR2C1, MARCHF8, LANCL2, TFDP2, RNF19A, MAP4, TRAK1, DPY19L3, RAD50, CASP14, KCNS2, LRPAP1, SLC7A5, CD22, IGF2, GPRIN3, ATRX, HMGCR, TM4SF18, GIMAP6, ZNF706,
KCNK2, BBIP1, POLR3K, LGALS8, RSRP1, YWHAZ, EDEM3, GCSAM, FOXN1, ZNF697, CIB4, PTPN3, HADHB, DUSP19, CACNA1E, KLF11, CAMK2A, TLR8, PRR20E, C7, PIK3CG, COL3A1, RWDD4, ODF2L, DLGAP1,
SPICE1, ITPR2, FUT9, CD96, NSD2, SLC71A1, ZBTB14, BAG5, GLRX, RERGL, CIPC, SLC29A3, TRIM67, CACNA1A, BDKRB2, GLIS3, NLN, TCF21, B3GNT2, DAG1, FGF18, METTL8, PVR, PCDHA7, TTI2,
KLF12, PNMA6A, RET, UCK1, ANO4, EPC2, RBM12, SZT2, ZNF169, PIGA, FXN, MYLK4, RFXANK, KCNA1, ADAMTS5, PRICKLE2, MAPRE2, PSMD9, CSF1R, IKZF2, TNPO2, SLC12A6, CEACAM6, CAMK1G, PPARGC1B,
PCDHA12, HTR2A, GPIHBP1, HEMK2, GTF3C2, VPS41, EPM2AIP1, DNMT3A, PLXNA3, MECOM, SGSH, POC1B, PRSS23, SLC22A13, SAMD12, CWC25, CDC50B, PTCD1, MPP2, NPAS3, JMJD8, ACADS, TXNRD3, RSL1D1, FAM193B,
CBL, TFAP2B, SCARB1, TPRG1, UBE2A, KLHL41, CAMK2B, PCDHA13, AKT2, IRAK4, RBM41, GOLGA1, TMEM47, SLC2A2, ZNF230, TSHZ2, EOGT, AEBP2, DDB1, CEACAM7, ALDOA, SUPT3H, CLEC16A, TMEM18, SEMA4D,
IBA57, PLXNA2, STK39, CCKAR, ADAR, LMX1B, TLR9, LINC02914, DIPK2B, OPN5, ZFP41, BCL7A, ZNF827, RETREG3, KLHL31, SAXO2, SPRY3, SLC17A8, AFMID, CEP57, COX18, FREM2, C1orf115, TSPYL5, KIAA0319,
FCMR, STK17A, SOCS4, ZC3H6, CSNK1G1, RASL12, SLC30A8, USP8, SHISA5, FKBP5, ADAT1, PRELID1, MYPN, STK24, ANKRD27, ANKH, LMNB2, SEMA7A, PHLDB2, MTFR1, FAM78A, ACKR4, MAB21L1, DVL3, VCAM1,
PARVB, TRARG1, MACROD2, TRMT44, FTSJ3, HTR4, KRT36, CHP2, TNNI1, PEX12, NXF1, PSEN1, VEGFA, RAB14, RRP1B, OTULINL, ZSCAN16, CALHM1, INSYN2B, PIP4K2C, P2RX7, CFAP263, PTDSS2, FSHB, PALM,
PCDHA8, GPR62, CEP63, GBP1, TMLHE, G6PC3, GOT2, MPIG6B, KRTAP8-1, CLEC5A, TUB, IMP4, LRATD1, SLITRK4, PUSL1, UNC80, RAB1B, PRR20C, TCF12, HOXA11, ZNF772, ZNF367, ZNF93, SMAD2, ARID3A,
KY, STMN2, PTER, TM4SF20, ZEB2, IFT54, PIGK, ST6GAL2, ANGEL1, CLCN6, STX3, SLC7A6, TRERF1, PHKA1, GIMAP1, PAX7, ADAMDEC1, SULT2A1, KLHL42, SLC37A2, PLEC, MYO1D, LMLN, PLXNA4, MCF2L2,
C2orf72, L3MBTL4, BMERB1, KBTBD6, TTYH1, BBOF1, SH3TC2, GPM6B, CDIN1, TIAL1, RBMS2, MLLT1, B3GNT6, SLC8A2, DERL1, MDGA1, USB1, CLU, ADCY1
